ECEL1 (Homo sapiens): relations recorded in curated interaction databases

ECEL1 interacts with ABHD12 (BioGRID) [PMID 33961781]; ADAM10 (BioGRID) [PMID 33961781]; ADAM15 (BioGRID) [PMID 33961781]; ADAM17 (BioGRID) [PMID 33961781]; ADAM19 (BioGRID) [PMID 33961781]; ADGRE4P (BioGRID) [PMID 33961781]; ADGRF1 (BioGRID) [PMID 33961781]; B3GNT4 (BioGRID) [PMID 33961781]; BTNL3 (BioGRID) [PMID 33961781]; C1QL4 (BioGRID) [PMID 33961781]; CANX (BioGRID) [PMID 33961781]; CCPG1 (BioGRID) [PMID 33961781]; CD151 (BioGRID) [PMID 33961781]; CD1A (BioGRID) [PMID 33961781]; CD1B (IntAct/BioGRID) [PMID 26186194, 28514442, 33961781]; CEACAM8 (BioGRID) [PMID 33961781]; CHPF2 (BioGRID) [PMID 33961781]; CHST12 (BioGRID) [PMID 33961781]; CHST14 (BioGRID) [PMID 33961781]; CLEC12B (BioGRID) [PMID 33961781]; CLEC16A (BioGRID) [PMID 36538041]; CLEC2D (IntAct/BioGRID) [PMID 28514442, 33961781]; CLGN (BioGRID) [PMID 33961781]; CLSTN1 (BioGRID) [PMID 33961781]; CLSTN3 (BioGRID) [PMID 33961781].
ECEL1 interacts with CNPY3 (BioGRID) [PMID 33961781]; CRELD2 (BioGRID) [PMID 33961781]; CTAGE6 (BioGRID) [PMID 33961781]; DGCR2 (BioGRID) [PMID 33961781]; DIPK2A (BioGRID) [PMID 33961781]; DNAJB14 (BioGRID) [PMID 33961781]; DNAJB6 (BioGRID) [PMID 33961781]; DNAJB9 (BioGRID) [PMID 33961781]; DNAJC16 (BioGRID) [PMID 33961781]; DNAJC3 (BioGRID) [PMID 33961781]; DNAJC30 (BioGRID) [PMID 33961781]; ECE1 (BioGRID) [PMID 33961781]; ERF (BioGRID) [PMID 33961781]; ERFE (BioGRID) [PMID 33961781]; EXT2 (BioGRID) [PMID 33961781]; FBXO6 (BioGRID) [PMID 22268729]; FRMD5 (BioGRID) [PMID 33961781]; FZD6 (BioGRID) [PMID 33961781]; GALNT12 (BioGRID) [PMID 33961781]; GALNT7 (BioGRID) [PMID 33961781]; GAS6 (BioGRID) [PMID 33961781]; GPIHBP1 (BioGRID) [PMID 33961781]; GRAMD1A (BioGRID) [PMID 33961781]; GUSB (BioGRID) [PMID 33961781]; HFE (BioGRID) [PMID 33961781].
ECEL1 interacts with HLA-DQA1 (BioGRID) [PMID 33961781]; HLA-DQB1 (BioGRID) [PMID 33961781]; HLA-DRA (BioGRID) [PMID 33961781]; HLA-DRB1 (BioGRID) [PMID 33961781]; HLA-E (IntAct/BioGRID) [PMID 26186194, 28514442, 33961781]; HLA-F (BioGRID) [PMID 33961781]; HSPA5 (BioGRID) [PMID 33961781]; HYAL2 (BioGRID) [PMID 33961781]; IL17RC (IntAct/BioGRID) [PMID 28514442]; INSR (BioGRID) [PMID 33961781]; ITGA7 (BioGRID) [PMID 33961781]; ITGAV (BioGRID) [PMID 33961781]; ITGB4 (BioGRID) [PMID 33961781]; ITGB5 (BioGRID) [PMID 33961781]; JAG2 (BioGRID) [PMID 33961781]; KIF14 (BioGRID) [PMID 31586073]; LDLR (BioGRID) [PMID 33961781]; LDLRAD1 (BioGRID) [PMID 33961781]; LMAN2L (BioGRID) [PMID 33961781]; LOXL2 (BioGRID) [PMID 33961781]; LRFN3 (BioGRID) [PMID 33961781]; LRIG2 (BioGRID) [PMID 33961781]; LRP6 (BioGRID) [PMID 33961781]; MAN2A1 (BioGRID) [PMID 33961781]; MAN2A2 (BioGRID) [PMID 33961781].
ECEL1 interacts with MBTPS1 (BioGRID) [PMID 33961781]; MIA2 (BioGRID) [PMID 33961781]; MIA3 (BioGRID) [PMID 33961781]; MPPE1 (IntAct/BioGRID) [PMID 28514442, 33961781]; MR1 (BioGRID) [PMID 33961781]; MSLN (BioGRID) [PMID 33961781]; NLGN2 (BioGRID) [PMID 33961781]; NPC1 (BioGRID) [PMID 33144569]; NXPH4 (BioGRID) [PMID 33961781]; OCIAD2 (IntAct/BioGRID) [PMID 30021884]; P3H4 (BioGRID) [PMID 33961781]; PBXIP1 (BioGRID) [PMID 33961781]; PDF (BioGRID) [PMID 33961781]; PDIA4 (BioGRID) [PMID 33961781]; PLXNA1 (BioGRID) [PMID 33961781]; PLXNB2 (BioGRID) [PMID 33961781]; POMGNT2 (BioGRID) [PMID 33961781]; PRF1 (BioGRID) [PMID 33961781]; PRKN (BioGRID) [PMID 35256949]; PROS1 (BioGRID) [PMID 33961781]; RLN1 (BioGRID) [PMID 33961781]; RNASE4 (BioGRID) [PMID 33961781]; ROR2 (BioGRID) [PMID 33961781]; SCARA3 (BioGRID) [PMID 33961781]; SCGB2A1 (BioGRID) [PMID 33961781].
ECEL1 interacts with SCGB2A2 (IntAct/BioGRID) [PMID 28514442, 33961781]; SCNN1A (BioGRID) [PMID 33961781]; SELENON (BioGRID) [PMID 33961781]; SEMA4B (BioGRID) [PMID 33961781]; SENP1 (BioGRID) [PMID 33961781]; SGCB (BioGRID) [PMID 33961781]; SLC39A6 (BioGRID) [PMID 33961781]; SPX (BioGRID) [PMID 33961781]; ST14 (BioGRID) [PMID 33961781]; STIM1 (BioGRID) [PMID 33961781]; STIM2 (BioGRID) [PMID 33961781]; SUMF1 (BioGRID) [PMID 33961781]; SUN1 (BioGRID) [PMID 33961781]; SUN2 (BioGRID) [PMID 33961781]; SUSD2 (BioGRID) [PMID 33961781]; TAPBP (BioGRID) [PMID 33961781]; TGFBR1 (BioGRID) [PMID 33961781]; TGOLN2 (BioGRID) [PMID 35696571]; TLR10 (BioGRID) [PMID 33961781]; TMEM106B (BioGRID) [PMID 33545068]; TMEM131 (BioGRID) [PMID 33961781]; TMEM30A (BioGRID) [PMID 33961781]; TMX3 (BioGRID) [PMID 33961781]; TOR3A (BioGRID) [PMID 33961781]; TSPAN16 (BioGRID) [PMID 33961781].
ECEL1 interacts with TTC13 (BioGRID) [PMID 33961781]; TTC17 (BioGRID) [PMID 33961781]; UPK1A (IntAct/BioGRID) [PMID 28514442]; USP19 (BioGRID) [PMID 23500468]; UXS1 (BioGRID) [PMID 33961781]; VNN2 (IntAct/BioGRID) [PMID 28514442]; ZDHHC12 (BioGRID) [PMID 33961781].